Set: PMC7859916 F2
Species: Homo sapiens
Database: Enrichr library PFOCR Pathways 2023
Study: PMC7859916
Set type: genes read from a pathway figure of a published paper
Resource: https://pfocr.wikipathways.org/

Genes (11):
EGF MYC EGFR STAT3 GRB2 FOXM1 EPS8 SOS1 MTOR SRC GSK3B
